# folic acid transport

Organism: Candida albicans SC5314
Source: Gene Ontology annotations
Aspect: biological process
Evidence codes: ISS sequence or structural similarity

The directed movement of folic acid (pteroylglutamic acid) into, out of or within a cell, or between cells, by means of some agent such as a transporter or pore. Folic acid is widely distributed as a member of the vitamin B complex and is essential for the synthesis of purine and pyrimidines.

Genes annotated directly (1):
- CAALFM_C305380WA (uncharacterized protein): acts upstream of or within, ISS PMID:19055746

Identifier: GO:0015884
Synonyms: folate transport; vitamin B9 transport; vitamin M transport
Parent terms: is a dicarboxylic acid transport; is a vitamin transport; is a modified amino acid transport
